# thiamine diphosphate biosynthetic process

Organism: Candida albicans SC5314
Source: Gene Ontology annotations
Aspect: biological process
Evidence codes: IBA biological aspect of ancestor

The chemical reactions and pathways resulting in the formation of thiamine diphosphate, a derivative of thiamine (vitamin B1) which acts as a coenzyme in a range of processes including the Krebs cycle.

Genes annotated directly (1):
- CAALFM_C503840WA (thiamine diphosphokinase): involved in, IBA

Identifier: GO:0009229
Synonyms: thiamin diphosphate biosynthetic process; thiamin pyrophosphate biosynthesis; thiamin pyrophosphate biosynthetic process; thiamine diphosphate anabolism; thiamine diphosphate biosynthesis; thiamine diphosphate formation
Parent terms: is a thiamine diphosphate metabolic process; is a thiamine-containing compound biosynthetic process; is a organophosphate biosynthetic process
